Organism: Danio rerio
Source: Alliance of Genome Resources curated wild-type expression (part 1 of 3)
Aspect: zebrafish anatomy
Further genes annotated only to more specific terms: 937

Genes expressed here (864):
- pparda: (Pharyngula:Prim-25, RNA in situ); (Pharyngula:Prim-15, RNA in situ)
- cxcr4a (C-X-C motif chemokine receptor 4a): (Pharyngula:Prim-25, RNA in situ) PMID:21389051; (Segmentation:20-25 somites, RNA in situ) PMID:19797767; 1 more
- mdfi: (Hatching:Long-pec, RNA in situ); (Segmentation:26+ somites, RNA in situ); 5 more
- jak2a: (Larval:Protruding-mouth, RNA in situ) PMID:10515866
- frem2a: (Pharyngula:Prim-15, RNA in situ) PMID:18816440; (Hatching:Long-pec, RNA in situ) PMID:20419147; 2 more
- ripply3: (Pharyngula:Prim-15, RNA in situ) PMID:31091225
- hs3st3b1a: (Pharyngula:Prim-25, RNA in situ) PMID:17075882; (Pharyngula:Prim-5, RNA in situ) PMID:17075882
- bmpr1ab (bone morphogenetic protein receptor type 1Ab): (Pharyngula:Prim-15, RNA in situ) PMID:25058015; (Pharyngula:Prim-5, RNA in situ) PMID:25058015; 1 more
- olfm2a: (Hatching:Pec-fin, RNA in situ) PMID:18037275
- shdb: (Pharyngula:Prim-15, RNA in situ); (Segmentation:20-25 somites, RNA in situ); 3 more
- kank2 (KN motif and ankyrin repeat domains 2): (Hatching:Long-pec, RNA in situ) PMID:27292017
- ptgs1: (Larval:Day 4, RNA in situ) PMID:12011329
- inka1a: (Segmentation:10-13 somites, RNA in situ) PMID:17314132; (Pharyngula:Prim-25, RNA in situ) PMID:17314132
- gpib: (Hatching:Pec-fin, RNA in situ) PMID:19166981; (Larval:Protruding-mouth, RNA in situ) PMID:19166981
- dag1: (Segmentation:20-25 somites, RNA in situ); (Pharyngula:Prim-5, RNA in situ); 3 more
- eda: (Hatching:Long-pec, RNA in situ) PMID:26134525; (Hatching:Pec-fin, RNA in situ) PMID:26134525
- timm13 (translocase of inner mitochondrial membrane 13 homolog (yeast)): (Pharyngula:High-pec, RNA in situ); (Pharyngula:Prim-15, RNA in situ); 2 more
- meis1b: (Hatching:Long-pec, RNA in situ); (Pharyngula:Prim-15, RNA in situ); 2 more
- tgfbr1b: (Pharyngula:Prim-5, RNA in situ) PMID:17911384; (Pharyngula:Prim-5, RNA in situ) PMID:28746880; 1 more
- fanci: (Hatching:Long-pec, RNA in situ) PMID:19101574
- linc-ntf4/5: (Larval:Protruding-mouth, RNA in situ) PMID:29322524; (Hatching:Long-pec, RNA in situ) PMID:29322524
- sema4e: (Hatching:Long-pec, RNA in situ) PMID:9867349
- boc: (Pharyngula:High-pec, RNA in situ); (Hatching:Long-pec, RNA in situ); 1 more
- twist2 (twist2): (Larval:Day 5, RNA in situ); (Hatching:Long-pec, RNA in situ) PMID:19565261; 1 more
- sox7: (Pharyngula:Prim-25, RNA in situ); (Pharyngula:Prim-15, RNA in situ); 2 more
- ptmab: (Hatching:Long-pec, RNA in situ) PMID:18351673; (Larval:Protruding-mouth, RNA in situ) PMID:18351673
- id1: (Hatching:Long-pec, RNA in situ) PMID:35712083
- cftr: (Pharyngula:Prim-5, RNA in situ) PMID:29449653
- fzd7b: (Larval:Protruding-mouth, RNA in situ) PMID:19595791; (Larval:Day 4, RNA in situ) PMID:19595791; 1 more
- naprt: (Pharyngula:Prim-25, RNA in situ); (Hatching:Long-pec, RNA in situ); 5 more
- ccbe1: (Pharyngula:Prim-5, RNA in situ) PMID:19287381
- rpl36a: (Hatching:Long-pec, RNA in situ) PMID:23697888
- rab11fip2: (Pharyngula:Prim-15, RNA in situ) PMID:20463035; (Pharyngula:High-pec, RNA in situ) PMID:20463035; 5 more
- fgf18b: (Hatching:Long-pec, RNA in situ) PMID:19562753
- cdh1: (Pharyngula:High-pec, RNA in situ); (Pharyngula:Prim-15, RNA in situ); 2 more
- casp3b: (Larval:Protruding-mouth, RNA in situ) PMID:29791492; (Larval:Protruding-mouth, RNA in situ) PMID:31492028; 4 more
- hdac1: (Pharyngula:Prim-25, RNA in situ) PMID:15376317; (Hatching:Long-pec, RNA in situ) PMID:17716875
- pmp22a: (Pharyngula:High-pec, RNA in situ); (Hatching:Long-pec, RNA in situ); 6 more
- mcm5 (minichromosome maintenance complex component 5): (Larval:Protruding-mouth, RNA in situ) PMID:16721065
- kcnj20: (Hatching:Long-pec, RNA in situ) PMID:34558132
- nasp: (Segmentation:26+ somites, RNA in situ); (Pharyngula:Prim-5, RNA in situ); 5 more
- sall1a: (Hatching:Long-pec, RNA in situ); (Pharyngula:High-pec, RNA in situ)
- sema3ab: (Pharyngula:High-pec, RNA in situ) PMID:17699608; (Hatching:Long-pec, RNA in situ) PMID:17699608; 1 more
- polr1c: (Pharyngula:Prim-25, RNA in situ) PMID:27448281
- ovol1a: (Hatching:Long-pec, RNA in situ) PMID:20463035
- arhgap17a: (Hatching:Long-pec, RNA in situ); (Pharyngula:Prim-25, RNA in situ); 2 more
- foxo1b: (Hatching:Long-pec, RNA in situ) PMID:17993506
- h3-3a: (Pharyngula:Prim-5, RNA in situ) PMID:23028350
- sh3pxd2b: (Hatching:Long-pec, RNA in situ); (Pharyngula:High-pec, RNA in situ)
- tsc2: (Pharyngula:Prim-5, RNA in situ) PMID:20959633
- etv4: (Segmentation:26+ somites, RNA in situ); (Segmentation:26+ somites, RNA in situ) PMID:9671318; 13 more
- robo3: (Hatching:Long-pec, RNA in situ); (Pharyngula:High-pec, RNA in situ)
- myf5: (Pharyngula:Prim-25, RNA in situ) PMID:17007832; (Pharyngula:Prim-5, RNA in situ) PMID:17007832; 4 more
- vash2 (vasohibin 2): (Segmentation:26+ somites, RNA in situ); (Pharyngula:High-pec, RNA in situ); 5 more
- adipor1b: (Hatching:Long-pec, RNA in situ) PMID:18489000; (Hatching:Pec-fin, RNA in situ) PMID:18489000
- dnmt3bb.2: (Hatching:Long-pec, RNA in situ) PMID:24123478; (Pharyngula:Prim-25, RNA in situ) PMID:24123478; 1 more
- runx2b: (Juvenile:Days 45-89, RT-PCR) PMID:40574420; (Hatching:Long-pec, RNA in situ) PMID:16678149; 5 more
- im:7160415: (Segmentation:26+ somites, RNA in situ); (Pharyngula:Prim-5, RNA in situ); 2 more
- tfap2a: (Larval:Protruding-mouth, RNA in situ) PMID:31645763
- ahr2: (Pharyngula:Prim-25, RNA in situ) PMID:12151636
- dlx6a: (Pharyngula:Prim-25, RNA in situ) PMID:20573696; (Pharyngula:Prim-25, RNA in situ) PMID:16678149; 4 more
- kdrl: (Hatching:Long-pec, RNA in situ) PMID:34400136; (Larval:Day 4, RNA in situ) PMID:12011329
- pou3f3b (POU class 3 homeobox 3b): (Hatching:Long-pec, RNA in situ) PMID:32958671
- ppat: (Pharyngula:Prim-25, RNA in situ); (Segmentation:26+ somites, RNA in situ); 5 more
- foxd7: (Hatching:Long-pec, RNA in situ) PMID:31917260; (Pharyngula:Prim-5, RNA in situ) PMID:31917260; 2 more
- cdh10a: (Hatching:Long-pec, RNA in situ) PMID:16488669
- bcam: (Segmentation:26+ somites, RNA in situ); (Pharyngula:Prim-15, RNA in situ); 4 more
- lye: (Hatching:Long-pec, RNA in situ) PMID:22415300; (Larval:Protruding-mouth, RNA in situ) PMID:22415300
- alcamb: (Pharyngula:Prim-15, RNA in situ); (Segmentation:20-25 somites, RNA in situ); 4 more
- manf: (Hatching:Long-pec, RNA in situ) PMID:22898306
- kirrel1a: (Segmentation:20-25 somites, RNA in situ); (Pharyngula:Prim-25, RNA in situ); 5 more
- prdm1a: (Pharyngula:Prim-5, RNA in situ) PMID:19777590; (Pharyngula:Prim-5, RNA in situ) PMID:25810090; 9 more
- sema6d: (Pharyngula:High-pec, RNA in situ); (Hatching:Long-pec, RNA in situ)
- sox9b: (Larval:Protruding-mouth, RNA in situ) PMID:22761277; (Larval:Protruding-mouth, RNA in situ) PMID:26657540; 5 more
- ccn5: (Hatching:Pec-fin, RNA in situ) PMID:20503371
- klf5a: (Larval:Day 4, RNA in situ) PMID:22609551
- kcnj2a: (Larval:Protruding-mouth, RNA in situ) PMID:34558132
- inhbaa: (Pharyngula:Prim-25, RNA in situ); (Pharyngula:High-pec, RNA in situ); 2 more
- crip2: (Larval:Protruding-mouth, RNA in situ) PMID:40074973; (Hatching:Long-pec, RNA in situ) PMID:40074973
- bmp4: (Pharyngula:Prim-25, RNA in situ) PMID:27747403; (Pharyngula:Prim-25, RNA in situ); 5 more
- mef2cb (myocyte enhancer factor 2cb): (Hatching:Long-pec, RNA in situ) PMID:20652955
- polr1d: (Pharyngula:Prim-25, RNA in situ) PMID:27448281
- matn1: (Larval:Protruding-mouth, immunohistochemistry) PMID:24293366; (Larval:Day 4, immunohistochemistry) PMID:24293366
- ptx3a (pentraxin 3, long a): (Pharyngula:High-pec, RNA in situ); (Larval:Day 5, RNA in situ); 1 more
- metap1: (Pharyngula:High-pec, RNA in situ); (Hatching:Long-pec, RNA in situ); 5 more
- casp8: (Hatching:Pec-fin, RNA in situ) PMID:31492028; (Larval:Protruding-mouth, RNA in situ) PMID:31492028; 2 more
- shhb: (Pharyngula:Prim-25, RNA in situ); (Pharyngula:Prim-5, RNA in situ); 6 more
- twist3: (Larval:Protruding-mouth, RNA in situ) PMID:19565261; (Hatching:Long-pec, RNA in situ) PMID:19565261
- fbxo5: (Pharyngula:Prim-15, RNA in situ); (Pharyngula:Prim-5, RNA in situ); 5 more
- sharpin: (Pharyngula:Prim-15, RNA in situ) PMID:20956555; (Larval:Protruding-mouth, RNA in situ) PMID:20956555; 1 more
- tp53: (Hatching:Pec-fin, RNA in situ) PMID:31492028; (Larval:Protruding-mouth, RNA in situ) PMID:19631206; 3 more
- cfd: (Larval:Day 5, RNA in situ)
- gadd45aa: (Hatching:Long-pec, RNA in situ) PMID:31492028; (Larval:Protruding-mouth, RNA in situ) PMID:31492028; 1 more
- p4ha2 (procollagen-proline, 2-oxoglutarate 4-dioxygenase (proline 4-hydroxylase), alpha polypeptide 2): (Hatching:Long-pec, RNA in situ); (Pharyngula:High-pec, RNA in situ)
- kctd10: (Pharyngula:High-pec, RNA in situ) PMID:24705121; (Hatching:Long-pec, RNA in situ) PMID:24705121; 1 more
- mmp2: (Pharyngula:High-pec, RNA in situ) PMID:11909536; (Larval:Protruding-mouth, immunohistochemistry) PMID:23326364; 6 more
- tomm40l: (Pharyngula:Prim-25, RNA in situ); (Segmentation:20-25 somites, RNA in situ); 3 more
- col11a1b: (Hatching:Pec-fin, RNA in situ) PMID:32872105
- hoxa2b (homeobox A2b): (Segmentation:20-25 somites, RNA in situ); (Pharyngula:Prim-25, RNA in situ); 7 more
- eya1: (Hatching:Long-pec, RNA in situ) PMID:20956555; (Pharyngula:Prim-15, RNA in situ) PMID:20956555; 1 more
- ptena: (Larval:Day 5, RNA in situ) PMID:16193492; (Hatching:Long-pec, RNA in situ) PMID:16193492
- egfl6: (Hatching:Long-pec, RNA in situ) PMID:25952972; (Pharyngula:Prim-5, RNA in situ) PMID:25952972; 1 more
- foxc1b: (Hatching:Long-pec, RNA in situ) PMID:35885890; (Hatching:Long-pec, RNA in situ) PMID:25250569; 1 more
- alcama (activated leukocyte cell adhesion molecule a): (Segmentation:20-25 somites, RNA in situ) PMID:16750657; (Hatching:Long-pec, RNA in situ) PMID:16750657; 1 more
- hoxa5a: (Pharyngula:Prim-5, RNA in situ); (Segmentation:20-25 somites, RNA in situ); 5 more
- rbck1 (RanBP-type and C3HC4-type zinc finger containing 1): (Larval:Protruding-mouth, RNA in situ) PMID:20956555
- fzd8a: (Larval:Day 4, RNA in situ) PMID:19595791; (Larval:Protruding-mouth, RNA in situ) PMID:19595791; 1 more
- col9a2 (collagen type IX alpha 2 chain): (Pharyngula:Prim-5, RNA in situ) PMID:20836130
- st3gal8: (Pharyngula:High-pec, RNA in situ); (Pharyngula:Prim-15, RNA in situ); 2 more
- noc3l: (Pharyngula:High-pec, RNA in situ); (Segmentation:20-25 somites, RNA in situ); 5 more
- ccl25b: (Pharyngula:Prim-25, RNA in situ) PMID:22842207
- ugt1b1: (Pharyngula:Prim-25, RNA in situ); (Pharyngula:Prim-15, RNA in situ)
- dre-mir-731: (Larval:Day 5, RNA in situ) PMID:26265472
- mef2ca: (Pharyngula:Prim-25, RNA in situ); (Pharyngula:High-pec, RNA in situ); 9 more
- llph: (Segmentation:26+ somites, RNA in situ); (Pharyngula:Prim-25, RNA in situ); 3 more
- tbx3a: (Pharyngula:Prim-5, RNA in situ) PMID:31488564
- casp2: (Larval:Protruding-mouth, RNA in situ) PMID:29791492; (Larval:Day 4, RNA in situ) PMID:29791492; 1 more
- fgfrl1b (fibroblast growth factor receptor like 1b): (Pharyngula:Prim-15, RNA in situ); (Hatching:Long-pec, RNA in situ); 6 more
- pcdh10b: (Segmentation:20-25 somites, RNA in situ); (Pharyngula:Prim-15, RNA in situ); 3 more
- dre-mir-30c: (Hatching:Long-pec, RNA in situ) PMID:27471470
- edem1: (Larval:Protruding-mouth, RNA in situ) PMID:27851892
- dbh: (Pharyngula:Prim-25, RNA in situ) PMID:10595509; (Hatching:Long-pec, RNA in situ) PMID:10191060
- cpt1ab: (Larval:Day 5, RNA in situ) PMID:41307307
- slc29a1a: (Pharyngula:Prim-5, RNA in situ); (Segmentation:20-25 somites, RNA in situ); 1 more
- foxl2a: (Pharyngula:Prim-5, RNA in situ) PMID:36341978; (Larval:Protruding-mouth, RNA in situ) PMID:36341978; 1 more
- kcnj5: (Larval:Protruding-mouth, RNA in situ) PMID:34558132
- bmp2a: (Larval:Protruding-mouth, RNA in situ) PMID:36332886; (Pharyngula:Prim-15, RNA in situ); 1 more
- ugdh: (Hatching:Long-pec, RNA in situ) PMID:14736743
- col1a1b (collagen, type I, alpha 1b): (Juvenile:Days 45-89, RT-PCR) PMID:40574420
- fgf16: (Pharyngula:Prim-15, RNA in situ) PMID:16815307; (Pharyngula:Prim-25, RNA in situ) PMID:16815307
- rab3ip: (Pharyngula:Prim-15, RNA in situ); (Segmentation:20-25 somites, RNA in situ); 3 more
- wnt4: (Pharyngula:Prim-25, RNA in situ); (Pharyngula:Prim-15, RNA in situ)
- cyp26b1: (Larval:Protruding-mouth, RNA in situ) PMID:18927157; (Pharyngula:Prim-5, RNA in situ) PMID:18927157; 2 more
- plcxd3: (Pharyngula:High-pec, RNA in situ); (Segmentation:20-25 somites, RNA in situ); 5 more
- aspn: (Larval:Day 5, RNA in situ)
- zp2.6: (Pharyngula:Prim-5, RNA in situ); (Segmentation:20-25 somites, RNA in situ); 3 more
- plekhg4: (Segmentation:26+ somites, RNA in situ); (Segmentation:20-25 somites, RNA in situ); 1 more
- hspa5: (Larval:Protruding-mouth, RNA in situ) PMID:27851892
- nkx3-2 (NK3 homeobox 2): (Pharyngula:High-pec, RNA in situ); (Pharyngula:Prim-15, RNA in situ) PMID:23698351; 11 more
- foxl1: (Pharyngula:Prim-5, RNA in situ) PMID:16980626; (Hatching:Long-pec, RNA in situ) PMID:35885890; 1 more
- mybpc2b: (Pharyngula:Prim-25, RNA in situ); (Segmentation:20-25 somites, RNA in situ); 6 more
- stat4: (Pharyngula:Prim-5, RNA in situ) PMID:28256502; (Hatching:Long-pec, RNA in situ) PMID:28256502; 1 more
- epas1b: (Larval:Day 5, RNA in situ) PMID:25000307; (Larval:Day 4, RNA in situ) PMID:27222589; 2 more
- hoxb2a: (Pharyngula:High-pec, RNA in situ); (Pharyngula:Prim-25, RNA in situ); 2 more
- casp20: (Larval:Day 4, RNA in situ) PMID:29791492; (Hatching:Long-pec, RNA in situ) PMID:29791492; 1 more
- phb1 (prohibitin 1): (Pharyngula:High-pec, RNA in situ); (Hatching:Long-pec, RNA in situ)
- tbc1d10aa: (Hatching:Long-pec, RNA in situ) PMID:34843939; (Pharyngula:Prim-5, RNA in situ) PMID:34843939; 3 more
- ipo9: (Pharyngula:Prim-25, RNA in situ); (Pharyngula:Prim-15, RNA in situ)
- efemp1: (Hatching:Long-pec, RNA in situ) PMID:38200805
- polr1b: (Segmentation:26+ somites, RNA in situ); (Pharyngula:Prim-25, RNA in situ); 5 more
- pkd1b: (Larval:Protruding-mouth, RNA in situ) PMID:28271061; (Larval:Day 4, RNA in situ) PMID:28271061; 1 more
- ucmab: (Larval:Day 5, RNA in situ) PMID:21839171
- hif1al: (Larval:Day 4, RNA in situ) PMID:27222589
- efnb1: (Pharyngula:Prim-15, RNA in situ); (Segmentation:20-25 somites, RNA in situ); 5 more
- prr7: (Larval:Protruding-mouth, RNA in situ) PMID:29038508
- med24: (Hatching:Long-pec, RNA in situ) PMID:16396911; (Pharyngula:Prim-5, RNA in situ) PMID:16396911; 1 more
- fras1: (Pharyngula:Prim-25, RNA in situ); (Larval:Protruding-mouth, RNA in situ) PMID:27265864; 6 more
- kctd15a: (Segmentation:20-25 somites, RNA in situ); (Hatching:Long-pec, RNA in situ); 5 more
- wnt9b: (Pharyngula:Prim-25, RNA in situ) PMID:18694329
- ccn2a: (Pharyngula:High-pec, RNA in situ); (Hatching:Long-pec, RNA in situ)
- pcdh7b (protocadherin 7b): (Pharyngula:Prim-5, RNA in situ); (Segmentation:26+ somites, RNA in situ); 5 more
- ntn1b (netrin 1b): (Hatching:Long-pec, RNA in situ) PMID:25353184; (Pharyngula:Prim-25, RNA in situ) PMID:25353184; 2 more
- hgfa: (Hatching:Long-pec, RNA in situ) PMID:19035351; (Pharyngula:Prim-15, RNA in situ) PMID:19732764; 3 more
- sfrp2: (Pharyngula:Prim-5, RNA in situ); (Segmentation:26+ somites, RNA in situ); 2 more
- ehd2b: (Segmentation:26+ somites, RNA in situ); (Pharyngula:Prim-25, RNA in situ); 5 more
- pparaa: (Larval:Protruding-mouth, RNA in situ) PMID:30358936
- foxg1a: (Hatching:Long-pec, RNA in situ) PMID:38378191; (Larval:Protruding-mouth, RNA in situ) PMID:38378191; 1 more
- pthlha: (Larval:Day 4, RNA in situ) PMID:22761277
- nfe2l3 (nfe2 like bZIP transcription factor 3): (Hatching:Long-pec, RT-PCR) PMID:24298298; (Hatching:Pec-fin, RT-PCR) PMID:24298298
- wnt16: (Hatching:Long-pec, RNA in situ) PMID:34206401
- sema3ga: (Larval:Protruding-mouth, RNA in situ) PMID:17879313
- prickle1a (prickle homolog 1a): (Hatching:Long-pec, RNA in situ); (Pharyngula:High-pec, RNA in situ); 2 more
- adipoqa: (Hatching:Long-pec, RNA in situ) PMID:18489000; (Hatching:Pec-fin, RNA in situ) PMID:18489000
- tgfbr1a: (Pharyngula:Prim-5, RNA in situ) PMID:28746880; (Pharyngula:Prim-5, RNA in situ) PMID:17911384; 1 more
- smtnl2: (Pharyngula:Prim-5, RNA in situ); (Segmentation:20-25 somites, RNA in situ); 5 more
- def6a: (Larval:Protruding-mouth, RNA in situ) PMID:22039507
- cd74a: (Pharyngula:High-pec, RNA in situ); (Hatching:Long-pec, RNA in situ)
- vaspb: (Hatching:Long-pec, RNA in situ); (Pharyngula:Prim-15, RNA in situ); 2 more
- dkk1b: (Hatching:Long-pec, RNA in situ) PMID:25934698
- lmo4b (LIM domain only 4b): (Hatching:Long-pec, RNA in situ); (Segmentation:26+ somites, RNA in situ); 3 more
- pth2ra: (Pharyngula:Prim-25, RNA in situ) PMID:21880859; (Hatching:Long-pec, RNA in situ) PMID:21880859
- tgds: (Larval:Protruding-mouth, RNA in situ) PMID:41159851
- fgfr3: (Larval:Day 4, RNA in situ) PMID:37107596; (Pharyngula:High-pec, RNA in situ); 1 more
- nfatc1: (Larval:Protruding-mouth, RNA in situ) PMID:22119054; (Pharyngula:Prim-5, RNA in situ) PMID:32628938
- jag1a: (Larval:Protruding-mouth, RNA in situ) PMID:23008514
- dhrs3b: (Segmentation:20-25 somites, RNA in situ); (Pharyngula:Prim-25, RNA in situ); 5 more
- emp2 (epithelial membrane protein 2): (Larval:Protruding-mouth, RNA in situ) PMID:24814193
- plxnb2b: (Larval:Protruding-mouth, RNA in situ) PMID:20737504; (Larval:Day 4, RNA in situ) PMID:20737504
- nptx1l: (Pharyngula:High-pec, RNA in situ); (Hatching:Long-pec, RNA in situ)
- hoxa1a (homeobox A1a): (Pharyngula:Prim-25, RNA in situ); (Segmentation:26+ somites, RNA in situ); 5 more
- col1a2: (Larval:Protruding-mouth, RNA in situ) PMID:24803652; (Larval:Day 4, RNA in situ) PMID:24803652
- cd248b: (Hatching:Long-pec, RNA in situ) PMID:36119065
- grem2b: (Segmentation:26+ somites, RNA in situ) PMID:16921498; (Pharyngula:Prim-25, RNA in situ) PMID:22031546; 7 more
- prrx1a: (Pharyngula:Prim-25, RNA in situ) PMID:27058748
- usb1: (Pharyngula:Prim-25, RNA in situ) PMID:26522474
- lgr4: (Pharyngula:Prim-25, RNA in situ) PMID:21570488; (Hatching:Long-pec, RNA in situ) PMID:21570488; 2 more
- hat1: (Hatching:Long-pec, RNA in situ); (Pharyngula:Prim-25, RNA in situ); 2 more
- rxraa: (Hatching:Long-pec, RNA in situ); (Hatching:Long-pec, RNA in situ) PMID:23283723; 1 more
- edn1: (Hatching:Long-pec, RNA in situ); (Pharyngula:Prim-5, RNA in situ) PMID:16759393; 17 more
- isl2b: (Segmentation:20-25 somites, RNA in situ); (Pharyngula:Prim-25, RNA in situ); 5 more
- rbms3: (Hatching:Long-pec, RNA in situ) PMID:23091072
- gcm2: (Pharyngula:Prim-25, RNA in situ) PMID:15327784; (Larval:Protruding-mouth, RNA in situ) PMID:16888008; 2 more
- gsc: (Pharyngula:High-pec, RNA in situ) PMID:10357894; (Pharyngula:High-pec, RNA in situ) PMID:16678149; 4 more
- zmat1 (zinc finger matrin-type 1): (Pharyngula:High-pec, RNA in situ); (Hatching:Long-pec, RNA in situ)
- inka1b (inka box actin regulator 1b): (Segmentation:20-25 somites, RNA in situ); (Segmentation:26+ somites, RNA in situ); 5 more
- smad4a (SMAD family member 4a): (Juvenile:Days 45-89, RT-PCR) PMID:40574420
- rargb (retinoic acid receptor, gamma b): (Segmentation:14-19 somites, RNA in situ); (Pharyngula:Prim-25, RNA in situ); 6 more
- lamc1: (Pharyngula:High-pec, RNA in situ); (Pharyngula:Prim-5, RNA in situ); 3 more
- utp23: (Pharyngula:High-pec, RNA in situ); (Pharyngula:Prim-5, RNA in situ); 5 more
- nr2f1b (nuclear receptor subfamily 2, group F, member 1b): (Pharyngula:High-pec, RNA in situ); (Larval:Day 5, RNA in situ); 4 more
- osr1: (Pharyngula:Prim-15, RNA in situ); (Pharyngula:Prim-25, RNA in situ)
- vgll4l: (Pharyngula:Prim-5, RNA in situ) PMID:29454044
- oxa1l: (Hatching:Long-pec, RNA in situ); (Pharyngula:High-pec, RNA in situ)
- tbx2a: (Hatching:Long-pec, RNA in situ) PMID:24130849
- tmem230a (transmembrane protein 230a): (Pharyngula:Prim-5, RNA in situ) PMID:28542953
- akt1: (Hatching:Long-pec, RNA in situ) PMID:23342113
- pdgfra: (Pharyngula:Prim-15, RNA in situ); (Segmentation:20-25 somites, RNA in situ); 7 more
- hoxc1a: (Segmentation:20-25 somites, RNA in situ); (Pharyngula:Prim-5, RNA in situ); 3 more
- csgalnact1a: (Hatching:Long-pec, RNA in situ) PMID:23703795; (Pharyngula:Prim-25, RNA in situ) PMID:23703795
- hsd11b2: (Pharyngula:High-pec, RNA in situ); (Hatching:Long-pec, RNA in situ)
- sox9a: (Larval:Protruding-mouth, RNA in situ) PMID:31237961; (Larval:Protruding-mouth, RNA in situ) PMID:33015062; 45 more
- ftr83: (Larval:Protruding-mouth, RNA in situ) PMID:28603526
- zbtb7b: (Larval:Days 7-13, immunohistochemistry) PMID:33994355; (Larval:Day 4, immunohistochemistry) PMID:33994355
- smarcad1b (SNF2 related chromatin remodeling ATPase with DExD box 1b): (Larval:Protruding-mouth, RNA in situ) PMID:34296799; (Hatching:Long-pec, RNA in situ) PMID:34296799
- tlx1: (Larval:Day 6, RNA in situ) PMID:31678534; (Hatching:Long-pec, RNA in situ) PMID:31678534; 4 more
- klf4 (KLF transcription factor 4): (Larval:Day 4, RNA in situ) PMID:21687630; (Larval:Protruding-mouth, RNA in situ) PMID:21687630
- sema3fb: (Hatching:Long-pec, RNA in situ) PMID:17699608; (Pharyngula:Prim-25, RNA in situ) PMID:17699608; 1 more
- rab38b: (Hatching:Long-pec, RNA in situ) PMID:26818140
- adamts3: (Hatching:Long-pec, RNA in situ) PMID:28385905
- im:7158176: (Pharyngula:High-pec, RNA in situ); (Hatching:Long-pec, RNA in situ)
- mustn1b (musculoskeletal, embryonic nuclear protein 1b): (Larval:Protruding-mouth, RNA in situ) PMID:27565701
- slit3: (Segmentation:26+ somites, RNA in situ); (Segmentation:20-25 somites, RNA in situ); 6 more
- rassf1: (Hatching:Long-pec, RNA in situ); (Pharyngula:High-pec, RNA in situ)
- hey2: (Pharyngula:Prim-25, RNA in situ); (Pharyngula:Prim-5, RNA in situ); 5 more
- fn1a: (Pharyngula:Prim-15, RNA in situ); (Pharyngula:Prim-25, RNA in situ); 2 more
- plag1: (Pharyngula:Prim-25, RNA in situ) PMID:16378757; (Pharyngula:Prim-5, RNA in situ) PMID:16378757; 2 more
- ptp4a2b: (Hatching:Long-pec, RNA in situ) PMID:23641863; (Pharyngula:Prim-25, RNA in situ) PMID:23641863; 1 more
- ppp3cb: (Hatching:Long-pec, RNA in situ) PMID:20652955
- ddx39ab: (Larval:Day 4, RNA in situ) PMID:29636379
- tbx1: (Pharyngula:Prim-5, RNA in situ) PMID:20178782; (Pharyngula:Prim-15, RNA in situ) PMID:21490065; 9 more
- irs1: (Hatching:Long-pec, RNA in situ) PMID:29390112
- st3gal2: (Hatching:Long-pec, RNA in situ) PMID:25534026
- frem1a: (Pharyngula:Prim-15, RNA in situ) PMID:18816440; (Hatching:Long-pec, RNA in situ) PMID:18816440; 2 more
- pparab: (Larval:Protruding-mouth, RNA in situ) PMID:30358936
- foxi1: (Segmentation:14-19 somites, RNA in situ) PMID:12538519; (Hatching:Long-pec, RNA in situ) PMID:19529983; 4 more
- sox8b: (Larval:Protruding-mouth, RNA in situ) PMID:31645763
- rhoab: (Hatching:Long-pec, RNA in situ) PMID:16019189
- efemp2a: (Pharyngula:Prim-25, RNA in situ); (Pharyngula:Prim-15, RNA in situ); 5 more
- shrprbck1r: (Hatching:Long-pec, RNA in situ) PMID:20956555; (Larval:Protruding-mouth, RNA in situ) PMID:20956555
- fsta: (Pharyngula:Prim-25, RNA in situ) PMID:31234506; (Hatching:Pec-fin, RNA in situ) PMID:31492028; 2 more
- skia: (Pharyngula:Prim-15, RNA in situ); (Segmentation:26+ somites, RNA in situ); 5 more
- artnb: (Pharyngula:Prim-15, RNA in situ) PMID:21490065
- col1a1a: (Juvenile:Days 45-89, RT-PCR) PMID:40574420
- gatd3: (Hatching:Long-pec, RNA in situ); (Pharyngula:High-pec, RNA in situ)
- mgll: (Larval:Protruding-mouth, RNA in situ) PMID:27623930
- cxcl14 (C-X-C motif chemokine ligand 14): (Pharyngula:High-pec, RNA in situ); (Hatching:Long-pec, RNA in situ)
- igf2b: (Hatching:Long-pec, RNA in situ) PMID:24929032
- zgc:92360 (zgc:92360): (Segmentation:26+ somites, RNA in situ); (Segmentation:20-25 somites, RNA in situ); 3 more
- ngfb: (Pharyngula:Prim-15, RNA in situ); (Pharyngula:Prim-25, RNA in situ); 5 more
- lrrc8ab: (Pharyngula:Prim-5, RNA in situ) PMID:31941702
- tdh: (Pharyngula:High-pec, RNA in situ); (Hatching:Long-pec, RNA in situ)
- kcnj15: (Hatching:Long-pec, RNA in situ) PMID:34558132
- plpp7a: (Hatching:Long-pec, RNA in situ); (Pharyngula:High-pec, RNA in situ)
- zfhx4: (Pharyngula:High-pec, RNA in situ); (Hatching:Long-pec, RNA in situ)
- agrn: (Segmentation:26+ somites, RNA in situ); (Pharyngula:Prim-25, RNA in situ); 4 more
- pwp2h: (Pharyngula:Prim-5, RNA in situ) PMID:21954116
- rras2: (Segmentation:26+ somites, RNA in situ); (Pharyngula:Prim-5, RNA in situ); 3 more
- mef2aa: (Larval:Protruding-mouth, RNA in situ) PMID:20652955; (Hatching:Long-pec, RNA in situ) PMID:20652955
- cfl1: (Larval:Protruding-mouth, RNA in situ) PMID:21203473; (Hatching:Long-pec, RNA in situ) PMID:21203473; 2 more
- hoxb1a: (Pharyngula:Prim-25, RNA in situ); (Pharyngula:Prim-15, RNA in situ); 5 more
- npr1a: (Hatching:Long-pec, RNA in situ) PMID:30018004; (Pharyngula:Prim-5, RNA in situ) PMID:30018004; 1 more
- kcnj6: (Larval:Protruding-mouth, RNA in situ) PMID:34558132
- nkx2-5: (Segmentation:14-19 somites, RNA in situ); (Segmentation:20-25 somites, RNA in situ); 10 more
- pax9: (Segmentation:20-25 somites, RNA in situ); (Pharyngula:High-pec, RNA in situ); 5 more
- cd276 (CD276 molecule): (Pharyngula:Prim-25, RNA in situ); (Hatching:Long-pec, RNA in situ); 2 more
- ednrab: (Pharyngula:Prim-15, RNA in situ) PMID:23951404; (Pharyngula:Prim-15, RNA in situ); 3 more
- wnt9a: (Pharyngula:Prim-25, RNA in situ) PMID:21093584; (Hatching:Long-pec, RNA in situ) PMID:23806211
- fgf4: (Pharyngula:Prim-15, RNA in situ); (Segmentation:20-25 somites, RNA in situ); 6 more
- slc43a1a: (Pharyngula:Prim-5, RNA in situ) PMID:19443642
- nolc1: (Hatching:Long-pec, RNA in situ) PMID:22295061; (Pharyngula:Prim-5, RNA in situ) PMID:22295061
- sox10: (Segmentation:20-25 somites, RNA in situ) PMID:30375332; (Segmentation:26+ somites, RNA in situ) PMID:28625871; 5 more
- sec23a: (Pharyngula:High-pec, RNA in situ); (Hatching:Long-pec, RNA in situ)
- gnai2a: (Hatching:Long-pec, RNA in situ); (Pharyngula:High-pec, RNA in situ); 2 more
- pitx3: (Hatching:Long-pec, RNA in situ) PMID:22303467; (Larval:Protruding-mouth, RNA in situ) PMID:22303467
- kcnj11: (Larval:Protruding-mouth, RNA in situ) PMID:34558132
- th: (Larval:Day 4, immunohistochemistry) PMID:10191060; (Pharyngula:Prim-25, RNA in situ) PMID:18638558; 9 more
- dre-mir-15b: (Larval:Protruding-mouth, RNA in situ) PMID:27471470; (Hatching:Long-pec, RNA in situ) PMID:27471470
- rasl11a: (Segmentation:26+ somites, RNA in situ); (Segmentation:14-19 somites, RNA in situ); 6 more
- fgf3: (Segmentation:20-25 somites, RNA in situ) PMID:15604103; (Pharyngula:Prim-25, RNA in situ) PMID:38034615

Structure: pharyngeal arch
One of a series of paired bony or cartilaginous arches that develop along the lateral walls of the foregut. The pharyngeal arches have developmental contributions from endoderm, mesoderm, and neural crest cells and are separated by anterior lateral endoderm out-pockets known as pharyngeal pouches. There are seven pharyngeal arches.
Identifier: ZFA:0001306
Synonyms: pharyngeal arches
Parent terms: is a multi-tissue structure; part of head
Child terms with annotated genes: pharyngeal pouch (86); pharyngeal musculature (74); pharyngeal arch 2 (211); pharyngeal arch 1 (363); pharyngeal arch 3-7 (995); pharyngeal vasculature (49)
